vesicle transport along microtubule (GO:0047496)
Rattus norvegicus, miEAA, GO Annotations indirect mature

microRNAs (1):
rno-miR-139-5p
